mmu-miR-770-5p
Mus musculus, RegNetwork

Targets (250):
9130221H12Rik, Abcg5, Abhd5, Ablim1, Adam17, Adamts14, Adcy9, Adipor2, Agap3, Ahcyl1, AI118078, Ankrd13c, Arhgap44, Ark2c, Atg9a, Bbc3, BC003266, Borcs7, Brd3, C130073F10Rik, Camta1, Carnmt1, Casz1, Ccdc117, Ccdc80,
Ccnt2, Cdh10, Celf1, Celsr3, Cenpf, Cenpt, Cers4, Chrd, Chrm1, Cisd1, Ckap5, Clasp1, Clk3, Cnppd1, Cops7b, Coro2a, Cpeb1, Csde1, Csrnp2, Cstdc1, Cstf1, Cstf2t, Ctbp1, Ctr9, Cyb561d1,
Dazap2, Dcc, Dctn6, Dgkk, Dnm3, Dot1l, Dpf1, Dpysl5, Dtwd2, Dync1i1, Dyrk1a, Eda, Eml5, Eri3, Ern1, Exo5, Eya1, Eya2, Faxc, Fbxl19, Fbxo34, Fbxo41, Fem1b, Fgf16, Fign,
Fnbp1l, Fras1, Fubp1, Fut8, Fzd4, Glycam1, Gnaq, Golga7b, Gosr2, Gpx3, Grin2b, Gtpbp2, Hat1, Hbp1, Hdac1, Heatr1, Hecw1, Hinfp, Hmbox1, Hmgn3, Hnrnpd, Hnrnpul1, Hoxd10, Hspa5, Ide,
Ier3ip1, Ifngr2, Iqsec1, Irf1, Isoc2b, Itga9, Kcne4, Kctd2, Khdc4, Klf9, Krt36, Krt71, Ldha, Lpl, Lrch4, Lrrc42, Lrrn3, Ltbr, Lypla2, Mad2l1, Maf1, Map3k20, Mapre2, Marcks, Mettl14,
Mff, Mga, Mier3, Morc2a, Msn, Msx1, Nab2, Nanp, Nav3, Ncdn, Ncoa4, Ndc1, Ndrg4, Ndst1, Nebl, Nemp1, Nfia, Ngdn, Nln, Nol4l, Npas4, Nrbp1, Nrsn1, Nsmf, Nup160,
Nxn, Ogt, Onecut2, Osbpl11, Otud3, Oxtr, Palmd, Pcdh17, Pcgf5, Peg10, Pfkfb4, Pkmyt1, Pla2g3, Plekha1, Plekhm2, Plk2, Pnma3, Ptprt, Ptx3, Purg, Pwwp2a, Qtman, Rab6b, Ranbp3, Raver1,
Rcc2, Rela, Ret, Rfxank, Rnd1, Rnf169, Rnf215, Rrp12, Rtel1, Sap130, Scai, Scn1a, Sema3c, Sema4f, Sertad2, Setdb1, Sfrp4, Sgk1, Sh2b1, Shq1, Simc1, Slamf8, Slc20a2, Slc31a2, Slc39a14,
Slc6a2, Slc7a3, Slc9a9, Smarce1, Smc2, Smoc1, Spen, Spry1, Sptbn1, Ss18, St8sia2, Stambpl1, Stard8, Stat6, Stk35, Strn3, Tab1, Tardbp, Tcerg1l, Tet1, Tet3, Tex24, Tlcd4, Tmem100, Tmem127,
Tmem132e, Tmem65, Tmem87a, Tmod1, Tnfrsf4, Treml1, Trf, Trp53tg5, Tspyl3, Tssk2, Ttll6, Ubn2, Ucp3, Unk, Usp42, Vcp, Vps26b, Yy1, Zbtb20, Zbtb34, Zfp3, Zfp346, Zfp366, Zfp644, Zmym4
